Organism: Sus scrofa
Source: Gene Ontology annotations
Aspect: cellular component
Evidence codes: IBA biological aspect of ancestor; IEA electronic annotation

Genes annotated directly (4):
- B3GALT6 (beta-1,3-galactosyltransferase 6): located in, IEA
- GOSR1 (golgi SNAP receptor complex member 1): is active in, IBA
- HID1 (HID1 domain containing): is active in, IBA | located in, IEA
- YIPF6 (Yip1 domain family member 6): located in, IEA

Further genes annotated to more specific terms (1):
- ST3GAL1 (ST3 beta-galactoside alpha-2,3-sialyltransferase 1)

GO term: Golgi medial cisterna
The middle Golgi cisterna (or cisternae).
Identifier: GO:0005797
Synonyms: Golgi apparatus medial cisterna
Parent terms: is a Golgi cisterna
Child terms with annotated genes: Golgi medial cisterna membrane (1)
